Disease: colonic disease
Species: Caenorhabditis elegans
Database: Alliance of Genome Resources disease annotations
Description: A intestinal disease located in the colon.
Identifier: DOID:5353
Synonyms: colon disorder; colonic diseases
Parent terms: is a intestinal disease
Child terms with annotated genes: colitis (101); intestinal pseudo-obstruction (11); megacolon (25); functional colonic disease (14); Colorectal Neoplasms (398)
Further genes annotated only to more specific terms: 459
Evidence codes: IEA electronic annotation

Associated genes (49):
- aap-1 (SH2 domain-containing protein): marker via orthology, IEA based on PIK3R3 (Hsa)
- abce-1 (ABC transporter, class E): marker via orthology, IEA based on ABCE1 (Hsa)
- apr-1 (Adenomatous polyposis coli protein;Adenomatous polyposis coli protein-related protein 1): implicated via orthology, IEA based on Apc (Rno)
- cah-5 (Putative carbonic anhydrase 5): marker via orthology, IEA based on CA12 (Hsa)
- ced-9 (Apoptosis regulator ced-9): marker via orthology, IEA based on Bcl2 (Rno)
- cle-1 (Collagen alpha-1(XVIII) chain;Endostatin domain-containing protein;Fibronectin type-III domain-containing protein): implicated via orthology, IEA based on Col18a1 (Rno)
- cye-1 (G1/S-specific cyclin-E): marker via orthology, IEA based on Ccne1 (Rno)
- ercc-1 (ERCC1-like central domain-containing protein): implicated via orthology, IEA based on ERCC1 (Hsa)
- F11E6.8 (Protein kinase domain-containing protein;Serine-threonine/tyrosine-protein kinase catalytic domain-containing protein): marker via orthology, IEA based on MET (Hsa)
- F15E6.6 (Xanthine dehydrogenase): marker via orthology, IEA based on Xdh (Rno)
- gad-3 (putative aldehyde oxidase gad-3): marker via orthology, IEA based on Xdh (Rno)
- gsk-3 (Glycogen synthase kinase-3): implicated via orthology, IEA based on GSK3B (Hsa) | marker via orthology, IEA based on GSK3B (Hsa)
- gst-10 (Glutathione S-transferase P 10;glutathione transferase): implicated via orthology, IEA based on GSTM1 (Hsa)
- gst-23 (Glutathione S-transferase): implicated via orthology, IEA based on GSTM1 (Hsa)
- hda-1 (Histone deacetylase 1): implicated via orthology, IEA based on HDAC2 (Hsa)
- hda-3 (Histone deacetylase): implicated via orthology, IEA based on HDAC2 (Hsa)
- hif-1 (Hypoxia-inducible factor 1;PAS domain-containing protein): implicated via orthology, IEA based on HIF1A (Hsa)
- hrpa-1 (Heterogeneous nuclear ribonucleoprotein A1): marker via orthology, IEA based on HNRNPA1 (Hsa)
- hrpf-2 (RRM domain-containing protein): marker via orthology, IEA based on HNRNPH1 (Hsa)
- jmjd-2 (Lysine-specific demethylase 4): marker via orthology, IEA based on KDM4B (Hsa)
- jnk-1 (Stress-activated protein kinase jnk-1): marker via orthology, IEA based on MAPK8 (Hsa)
- K03B8.6 (uncharacterized protein): marker via orthology, IEA based on Mmp9 (Rno) | implicated via orthology, IEA based on Mmp9 (Rno)
- let-60 (Ras protein let-60): implicated via orthology, IEA based on KRAS (Hsa)
- lin-45 (Raf homolog serine/threonine-protein kinase): implicated via orthology, IEA based on BRAF (Hsa)
- mlt-11 (Papilin): marker via orthology, IEA based on SPINT1 (Hsa)
- mpk-1 (Mitogen-activated protein kinase mpk-1): marker via orthology, IEA based on MAPK1 (Hsa), MAPK3 (Hsa)
- mre-11 (Double-strand break repair protein mre-11): implicated via orthology, IEA based on MRE11 (Hsa)
- nab-1 (Neurabin-1): marker via orthology, IEA based on PPP1R9B (Hsa)
- nap-1 (Nucleosome assembly protein 1-like 1): marker via orthology, IEA based on NAP1L1 (Hsa)
- piit-1 (BPTI/Kunitz inhibitor domain-containing protein): marker via orthology, IEA based on SPINT1 (Hsa)
- pms-2 (Mismatch repair endonuclease PMS2): implicated via orthology, IEA based on PMS2 (Hsa)
- pold-1 (DNA polymerase delta catalytic subunit): implicated via orthology, IEA based on POLD1 (Hsa)
- pole-1 (DNA polymerase epsilon catalytic subunit): implicated via orthology, IEA based on POLE (Hsa)
- pyr-1 (Glutamine-dependent carbamoyl-phosphate synthase): marker via orthology, IEA based on Cad (Rno)
- rbr-2 (Lysine-specific demethylase rbr-2): implicated via orthology, IEA based on KDM5B (Hsa)
- rnt-1 (Runt-related transcription factor rnt-1): implicated via orthology, IEA based on RUNX3 (Hsa)
- sav-1 (Protein salvador homolog 1): implicated via orthology, IEA based on Sav1 (Mmu)
- set-11 (SET domain-containing protein): implicated via orthology, IEA based on EHMT2 (Hsa)
- snr-5 (putative small nuclear ribonucleoprotein F): marker via orthology, IEA based on SNRPF (Hsa)
- sod-2 (Superoxide dismutase): implicated via orthology, IEA based on SOD2 (Hsa)
- sod-3 (Superoxide dismutase): implicated via orthology, IEA based on SOD2 (Hsa)
- ssu-1 (Sulfotransferase ssu-1): implicated via orthology, IEA based on SULT1A1 (Hsa)
- tag-290 (BPTI/Kunitz inhibitor domain-containing protein): marker via orthology, IEA based on SPINT1 (Hsa)
- tyms-1 (Thymidylate synthase): marker via orthology, IEA based on Tyms (Rno)
- xdh-1 (xanthine dehydrogenase): marker via orthology, IEA based on Xdh (Rno)
- zmp-2 (Matrix metalloproteinase-B): marker via orthology, IEA based on Mmp9 (Rno) | implicated via orthology, IEA based on Mmp9 (Rno)
- zmp-3 (Matrix metalloproteinase-C): implicated via orthology, IEA based on Mmp9 (Rno) | marker via orthology, IEA based on Mmp9 (Rno)
- zmp-5 (Peptidase metallopeptidase domain-containing protein): implicated via orthology, IEA based on MMP3 (Hsa); IEA based on MMP1 (Hsa) | marker via orthology, IEA based on Mmp2 (Rno)
- zmp-6 (Peptidase metallopeptidase domain-containing protein): implicated via orthology, IEA based on MMP3 (Hsa)
